Organism: Homo sapiens
Source: Harmonizome dataset OMIM Gene-Disease Associations
Set type: phenotype
Association: gene-phenotype associations by literature evidence for phenotype-causing gene mutations
Measurement: association by literature curation

Genes (1):
- CTC1 (CST telomere replication complex component 1)

Gene list: cerebroretinal microangiopathy with calcifications and cysts
Coats plus syndrome is a pleiotropic multisystem disorder characterized by retinal telangiectasia and exudates, intracranial calcification with leukoencephalopathy and brain cysts, osteopenia with predisposition to fractures, bone marrow suppression, gastrointestinal bleeding and portal hypertension. It is transmitted as an autosomal recessive disease. (Orphanet Rare Disease Ontology, Orphanet_313838)
Link: http://www.omim.org/entry/612199
